distal tubule development
Rattus norvegicus, Gene Ontology annotations

The process whose specific outcome is the progression of the distal tubule over time, from its formation to the mature structure. In mammals, the distal tubule is a nephron tubule that begins at the macula densa and extends to the connecting tubule.

Identifier: GO:0072017
Parent terms: is a nephron tubule development
Child terms with annotated genes: thick ascending limb development (2); distal convoluted tubule development (5); distal tubule morphogenesis (3); metanephric distal tubule development (6)
Aspect: biological process
Evidence codes: IEA electronic annotation; ISO sequence orthology

Genes annotated directly (3):
- Jag1 (jagged canonical Notch ligand 1): involved in, ISO
- Notch1 (notch receptor 1): involved in, IEA; ISO
- Tfap2b (transcription factor AP-2 beta): involved in, ISO

Further genes annotated to more specific terms (8):
- Calb1 (calbindin 1)
- Klhl3 (kelch-like family member 3)
- Pax2 (paired box 2)
- Pax8 (paired box 8)
- Pkd1 (polycystin 1, transient receptor potential channel interacting)
- Pou3f3 (POU class 3 homeobox 3)
- Umod (uromodulin)
- Wnk4 (WNK lysine deficient protein kinase 4)
